Organism: Homo sapiens
Source: DSigDB
Evidence: approved drug, PubChem bioassay activity

Targets (3):
- PLCG1 (phospholipase C gamma 1)
- BAZ2B (bromodomain adjacent to zinc finger domain 2B): Potency 79.4328 uM
- DRD2 (dopamine receptor D2)

Compound: nalidixic acid
